Disease: immunodeficiency 131
Species: Rattus norvegicus
Database: Alliance of Genome Resources disease annotations
Description: A primary immunodeficiency disease that is characterized by low IgM, IgG, and IgA serum levels, low plasma cell counts, abnormal T-cell subsets, and early graying of hair that has material basis in heterozygous or homozygous mutation in the IRF4 gene on chromosome 6p25.
Identifier: DOID:0061125
Synonyms: IMD131
Parent terms: is a autosomal dominant disease; is a primary immunodeficiency disease; is a lung disease
Evidence codes: IEA electronic annotation

Associated genes (1):
- Irf4 (interferon regulatory factor 4): implicated via orthology, IEA based on IRF4 (Hsa)
